Relations of Homo sapiens ACBD3 in MSigDB transcription factor motif sets, through Pathway Commons

ACBD3 has its expression controlled by NR3C1; PGR; RFX1.